Organism: Drosophila melanogaster
Source: FlyEnrichr library GO Biological Process GeneRIF Predicted zscore
Set type: genes predicted for the term from their co-expression with genes already linked to it

Genes (62):
- 18w (18 wheeler)
- AdamTS-A (ADAM metallopeptidase with thrombospondin type 1 motif A)
- Ask1 (Apoptotic signal-regulating kinase 1)
- beta-Spec (beta Spectrin)
- bowl (brother of odd with entrails limited)
- Cad96Ca (Cadherin 96Ca)
- Cad99C (Cadherin 99C)
- CG3632 (uncharacterized protein)
- Cirl (Calcium-independent receptor for alpha-latrotoxin)
- ck (crinkled)
- cno (canoe)
- crb (crumbs)
- dally (division abnormally delayed)
- DCP2 (Decapping protein 2)
- dlp (dally-like)
- drpr (draper)
- Duox (Dual oxidase)
- EcR (Ecdysone receptor)
- ed (echinoid)
- Egfr (Epidermal growth factor receptor)
- fng (fringe)
- fz (frizzled)
- fz2 (frizzled 2)
- gig (gigas)
- if (inflated)
- inaE (inactivation no afterpotential E)
- Inx2 (Innexin 2)
- Itpr (Inositol 1,4,5,-trisphosphate receptor)
- jvl (javelin-like)
- kel (kelch)
- klar (klarsicht)
- Lrrk (Leucine-rich repeat kinase)
- Lrt (Leucine-rich tendon-specific protein)
- mirr (mirror)
- modSP (modular serine protease)
- Nep2 (Neprilysin 2)
- noc (no ocelli)
- Nrg (Neuroglian)
- Nrx-IV (Neurexin IV)
- pain (painless)
- par-1 (par-1)
- Pcf11 (Pcf11 cleavage and polyadenylation factor subunit)
- pk (prickle)
- Pkn (Protein kinase N)
- PlexA (Plexin A)
- PlexB (Plexin B)
- Psi (P-element somatic inhibitor)
- Ptp10D (Protein tyrosine phosphatase 10D)
- pyd (polychaetoid)
- Rac2 (Rac2)
- rhea (rhea)
- sano (serrano)
- shg (shotgun)
- tkv (thickveins)
- Tnks (tankyrase)
- Tollo (tollo)
- ttk (tramtrack)
- vari (varicose)
- vn (vein)
- wit (wishful thinking)
- wnd (wallenda)
- Wnt4 (Wnt oncogene analog 4)

Set: regulation of developmental pigmentation (GO:0048070)
